nitrate transmembrane transport
Aspergillus nidulans FGSC A4, Gene Ontology annotations

The directed movement of nitrate into, out of or within a cell, or between cells, by means of some agent such as a transporter or pore.

Identifier: GO:0015706
Parent terms: is a transmembrane transport; is a nitrate import
Aspect: biological process
Evidence codes: IBA biological aspect of ancestor; IDA direct assay; IEA electronic annotation; IMP mutant phenotype

Genes annotated directly (3):
- crnA (nitrate transporter crnA): involved in, IBA; IEA | acts upstream of or within, IDA PMID:11707396; IMP PMID:15545642; IMP PMID:15807540; IMP PMID:18024100; 1 more
- ANIA_08647 (nitrite transporter nitA): involved in, IEA
- ANIA_00399 (protein nrtB): involved in, IBA; IEA | acts upstream of or within, IMP PMID:11707396; IMP PMID:18024100
